microRNA set: mitochondrial tRNA methylation (GO:0070901)
Species: Homo sapiens
Database: miEAA, GO Annotations indirect mature

microRNAs (105):
hsa-miR-103a-2-5p, hsa-miR-1224-5p, hsa-miR-124-3p, hsa-miR-1286, hsa-miR-129-5p, hsa-miR-1304-5p, hsa-miR-1324, hsa-miR-137-3p, hsa-miR-153-5p, hsa-miR-16-5p, hsa-miR-196b-5p, hsa-miR-19a-5p, hsa-miR-19b-1-5p, hsa-miR-19b-2-5p, hsa-miR-203a-3p, hsa-miR-205-3p, hsa-miR-20a-3p, hsa-miR-222-3p, hsa-miR-299-3p, hsa-miR-3150b-3p, hsa-miR-3161, hsa-miR-3163, hsa-miR-3166, hsa-miR-3187-3p, hsa-miR-320a-3p,
hsa-miR-331-3p, hsa-miR-340-5p, hsa-miR-34a-5p, hsa-miR-3622b-5p, hsa-miR-3646, hsa-miR-3663-5p, hsa-miR-3713, hsa-miR-371b-5p, hsa-miR-372-5p, hsa-miR-373-5p, hsa-miR-378a-5p, hsa-miR-3915, hsa-miR-3960, hsa-miR-4265, hsa-miR-4267, hsa-miR-4269, hsa-miR-4296, hsa-miR-4314, hsa-miR-4322, hsa-miR-4435, hsa-miR-4436a, hsa-miR-4467, hsa-miR-4477a, hsa-miR-4514, hsa-miR-4642,
hsa-miR-4667-5p, hsa-miR-4671-5p, hsa-miR-4686, hsa-miR-4689, hsa-miR-4692, hsa-miR-4700-5p, hsa-miR-4720-5p, hsa-miR-4732-3p, hsa-miR-4742-5p, hsa-miR-4755-3p, hsa-miR-4764-5p, hsa-miR-4781-3p, hsa-miR-4784, hsa-miR-4799-3p, hsa-miR-5000-3p, hsa-miR-5197-5p, hsa-miR-544a, hsa-miR-548a-3p, hsa-miR-548ar-3p, hsa-miR-548az-3p, hsa-miR-548e-3p, hsa-miR-548f-3p, hsa-miR-548g-3p, hsa-miR-548s, hsa-miR-5582-3p,
hsa-miR-5586-5p, hsa-miR-5588-5p, hsa-miR-5691, hsa-miR-587, hsa-miR-588, hsa-miR-599, hsa-miR-6131, hsa-miR-616-5p, hsa-miR-637, hsa-miR-6715b-5p, hsa-miR-6721-5p, hsa-miR-6759-3p, hsa-miR-6770-3p, hsa-miR-6782-3p, hsa-miR-6805-3p, hsa-miR-6808-5p, hsa-miR-6828-5p, hsa-miR-6843-3p, hsa-miR-6848-3p, hsa-miR-6858-5p, hsa-miR-6885-3p, hsa-miR-6893-5p, hsa-miR-7155-5p, hsa-miR-8055, hsa-miR-8072,
hsa-miR-8089, hsa-miR-873-5p, hsa-miR-877-3p, hsa-miR-92a-3p, hsa-miR-940
